Organism: Homo sapiens
Source: Harmonizome dataset GO Biological Process Annotations 2025
Set type: biological process
Association: gene-biological process associations from curated gene annotations
Measurement: association by literature curation

Genes (43):
PRDX3 PRKCD SOD1 TRPA1 MAP3K5 PPEF2 ANKZF1 CYP1B1 RIPK3 ECT2 SIRT1 GLYAT PRPF38B MAPK7 GPX1 PPIF MAPK13 TNFAIP3 IL6 TRPM2 HBA1 MINDY4 SIRPA SETX PLEKHA1
RHOB NFE2L2 DLC1 RIPK1 HBB FXN HDAC6 RPS3 RELA OSER1 FYN HMOX1 EDN1 PARK7 ZNF580 ADAM9 FABP1 ABL1

Gene list: response to hydrogen peroxide
Any process that results in a change in state or activity of a cell or an organism (in terms of movement, secretion, enzyme production, gene expression, etc.) as a result of a hydrogen peroxide (H2O2) stimulus. (Gene Ontology, GO_0042542)
Link: http://amigo.geneontology.org/amigo/term/GO:0042542
